Disease: Hajdu-Cheney syndrome
Species: Rattus norvegicus
Database: Rat Genome Database disease ontology annotations
Description: A bone disease characterized by short stature, coarse and dysmorphic facies, bowing of the long bones, and vertebral anomalies that has material basis in heterozygous mutation in the NOTCH2 gene on chromosome 1p12.
Identifier: DOID:2736
Synonyms: acroosteolysis with osteoporosis and changes in skull and mandible; arthrodentoosteodysplasia; arthrodentoosteodysplasias; Cheney syndrome; HJCYS; multicentric osteolyses
Parent terms: is a autosomal dominant disease; is a syndrome; is a Acro-Osteolysis; is a Musculoskeletal Abnormalities
Evidence codes: ISO sequence orthology; ISS sequence or structural similarity

Genes annotated directly (3):
- Notch2 (notch receptor 2): ISO from OMIM; ISO from ClinVar PMID:16199547; ISO from CTD PMID:21378985; 1 more
- Phgdh (phosphoglycerate dehydrogenase): ISO from ClinVar PMID:28492532
- Tbx15 (T-box transcription factor 15): ISO from ClinVar PMID:28492532
